Organism: Homo sapiens
Source: Harmonizome dataset CM4AI U2OS Cell Map Protein Localization Assemblies
Set type: biological term
Association: protein-biological term associations from integrated AP-MS interactions and IF imaging
Measurement: association by data aggregation

Genes (84):
PLEKHN1, NRBF2, HAUS6, WRN, DPCD, NUP43, TADA2B, SMC4, ZNF217, ZNF843, ALMS1, LIMK1, USP22, FBXL4, MAST3, LMTK2, DAZAP2, POLR3B, INTS5, AFG2B, C12orf57, SOHLH1, PHAF1, KANSL1, WHR1,
CSTPP1, ILRUN, TAB3, ANXA9, VPS72, HIKESHI, ARMCX5, TOR1B, SERPINB13, UBR2, USP43, RCAN3, TBC1D8, MAPK14, FHIP2A, DDX39A, FLT4, TCF12, MNS1, PPP1R16B, HEXIM2, RALGAPB, RFXAP, CDYL, PARN,
TMEM259, EXOSC7, ZNF395, SCAND1, AK6, FBXO38, CRY2, IQUB, UBE4A, CHD6, ZNF446, PRKAA1, MYADM, SPINDOC, PHLDB3, UFC1, MAGEA4, ATXN7L3, NEFL, NDC80, GNAQ, HDAC4, TAF5L, RBM6, POMP,
BRK1, GNB5, NFATC4, TGIF2, TNIP1, TAB1, SMTNL2, TSC22D3, RAD52

Gene list: No annotation - 6
